# decreased alpha-beta t cell number

Organism: Mus musculus (genes given as human orthologs)
Source: Harmonizome dataset MPO Gene-Phenotype Associations
Set type: phenotype
Association: gene-phenotype associations from phenotyping studies of knockout mice
Measurement: association by various assays depending on phenotype

reduced number of T cells that expresses an alpha-beta T cell receptor complex (Mammalian Phenotype Ontology, MP_0012765)

Genes (209):
DOCK2, TBX21, CYLD, RHBDF2, ARID5A, ASXL1, ETS1, CCR1, KDELR1, CD4, RFX5, PRKDC, RHOH, SAP130, RASGRP1, SIRT2, GPR15, MMP19, PIK3CG, NKX2-3, HCST, SHCBP1, IL17C, IL2RB, HAX1,
IL15, TESPA1, WTAP, RAG2, RNASE10, PAX1, SPI1, NFKBIA, TGFB1, IL2RG, PLA2G10, ZBTB7B, RUVBL2, HLA-DQB1, LEPR, RBBP7, CCR7, CDK6, KAZN, JAK3, IL15RA, CD83, CYBC1, HLA-DQA1, TAP1,
LEP, RASSF2, CD8A, NCAPH2, FOXN1, PRSS50, DGKZ, GPR83, GIMAP6, ST8SIA1, STAT6, NFE2L2, TICAM1, LRFN2, CXCL10, PRKCQ, TOX, RASA3, ICOS, DOCK8, CCL5, ELK4, SYTL1, TAPBP, IGHM,
BCL6, NFATC2IP, IL7R, GRAP2, ITK, LIG4, LAIR1, TNFSF15, ITGAM, CD28, CD3E, PSMB9, MCL1, RNF8, RORC, NDST3, CD74, ITPKB, MAVS, PSMB11, ITGB7, BCLAF1, FAS, CCR2, CD247,
MTOR, AP1G1, ZBTB1, IFNGR1, PRKCH, EBI3, TXNIP, ARHGEF6, IL21R, CD3D, TPP2, CXCR2, BCL2, BMF, PTPRC, LAT, STAT5B, KIAA1549L, ZEB1, SETMAR, ACP2, TP53BP1, RAG1, CHI3L1, KMT5B,
CADM1, P2RX5, RPL22, IL2, PDCD1, NUP98, PDCD1LG2, PBX1, ARL4D, CORO1A, DIAPH1, CD274, DCK, PTPN2, DCLRE1C, SGMS1, FOXP3, HLA-DMA, SH2D1A, VAV1, GCLC, ZAP70, NR1D2, STK4, IL21,
FBXO7, CD3G, IRF1, HIVEP2, IL17A, DLL1, PPM1D, CIITA, SIT1, ESR1, PSMB10, ATM, LCP2, BCL11A, GPER1, IL4R, IL5RA, NCR1, SEMA4D, CD8B, ITGAD, SP3, TCF7, DEF6, MSI2,
NCKAP1L, ITGAL, CLEC10A, BACH2, NLRC5, CD70, CCR6, THEMIS, NPY1R, RUNX1, ID2, LCK, NBN, TAP2, SHARPIN, PEDS1, NR3C1, CD69, B2M, CTSV, CD5, HLA-A, SGPL1, ITFG2, ZNF335,
SPNS2, PNP, CD84, IL13, BATF, HNRNPLL, LBR, GIMAP1-GIMAP5, SIRT1

Link: http://www.informatics.jax.org/searches/Phat.cgi?id=MP:0012765
